Organism: Homo sapiens
Source: Human Phenotype Ontology gene annotations

Genes with this phenotype in their diseases (3):
- OTULIN (OTU deubiquitinase with linear linkage specificity): autoinflammation, panniculitis, and dermatosis syndrome, autosomal dominant (OMIM:621030, 1/1)
- PSMB9 (proteasome 20S subunit beta 9): proteasome-associated autoinflammatory syndrome 6 (OMIM:620796, 1/2)
- RC3H1 (ring finger and CCCH-type domains 1): hemophagocytic lymphohistiocytosis, familial, 6 (OMIM:618998, 1/1)

Phenotype: Increased circulating interleukin 1beta concentration
An increased concentration of interleukin-1beta in the blood circulation.
Identifier: HP:6000374
Parent terms: is a Abnormal circulating interleukin concentration
